regulation of tolerance induction dependent upon immune response
Canis lupus familiaris, Gene Ontology annotations

Any process that modulates the frequency, rate, or extent of tolerance induction dependent upon immune response.

Identifier: GO:0002652
Synonyms: regulation of immune response-dependent tolerance induction
Parent terms: is a regulation of tolerance induction; is a regulation of adaptive immune response based on somatic recombination of immune receptors built from immunoglobulin superfamily domains
Regulates: regulates tolerance induction dependent upon immune response
Child terms with annotated genes: regulation of peripheral tolerance induction (1)
Aspect: biological process
Evidence codes: IEA electronic annotation

Genes annotated directly (1):
- HAVCR2 (hepatitis A virus cellular receptor 2): involved in, IEA

Further genes annotated to more specific terms (1):
- BTLA (B and T lymphocyte associated)
